# Other inflammatory disorders of male genital organs

Organism: Homo sapiens
Source: Enrichr library PheWeb 2019
Set type: genes mapped to variants associated with a trait
Resource: http://pheweb.sph.umich.edu/

Genes (11):
CA10, CADM1, FAM181B, LMX1B, MFN2, MZT1, NKX2-1, PLOD1, PRCP, RNLS, WDR72
